ZNF233 (Homo sapiens): relations recorded in MSigDB transcription factor motif sets

ZNF233 has its expression controlled by STAT5A; STAT5B.